Organism: Homo sapiens
Source: Harmonizome dataset DisGeNET Gene-Disease Associations
Set type: disease
Association: gene-disease associations curated from genetic association studies
Measurement: genetic association by data aggregation from genome-wide association and other genetic association studies

Genes (16):
ZGLP1, ACTA2, FDXR, CBLIF, GLP1R, GCG, GPBAR1, MIF, EHMT1, MT3, OPRK1, AKR1B1, AMBP, B2M, LMNB1, OPRM1

Gene list: Bowel Dysfunction
Link: https://www.disgenet.org/browser/0/1/0/C2004461
